mitotic nuclear membrane reassembly
Rattus norvegicus, Gene Ontology annotations

The mitotic cell cycle process involving ESCRTIII that results in reformation of the nuclear envelope after mitotic nuclear division. In organisms undergoing closed mitosis this involves resealing or 'repair' of the nuclear envelope in the nuclear bridge.

Identifier: GO:0007084
Parent terms: is a nuclear membrane reassembly; is a mitotic nuclear membrane organization
Aspect: biological process
Evidence codes: IBA biological aspect of ancestor; IEA electronic annotation; ISO sequence orthology; ISS sequence or structural similarity

Genes annotated directly (5):
- Ankle2 (ankyrin repeat and LEM domain containing 2): involved in, ISS; IBA; ISO
- Banf1 (barrier to autointegration nuclear assembly factor 1): involved in, ISS; IEA; ISO
- Brox (BRO1 domain and CAAX motif containing): involved in, ISS; IEA; ISO
- Reep3 (receptor accessory protein 3): involved in, ISO
- Reep4 (receptor accessory protein 4): involved in, ISS; ISO
